# FAR/SIP/STRIPAK complex

Organism: Candida parapsilosis CDC317
Source: Gene Ontology annotations
Aspect: cellular component
Evidence codes: IEA electronic annotation

A conserved protein phosphatase type 2A complex which contains a protein phosphatase type 2A, a protein phosphatase regulatory subunit, a striatin, an FHA domain protein and other subunits (at least six proteins). In fission yeast this complex negatively regulate the septation initiation network at the spindle pole body.

Genes annotated directly (2):
- CPAR2_703120 (uncharacterized protein): part of, IEA
- TPD3 (protein phosphatase 2A structural subunit): part of, IEA

Identifier: GO:0090443
Synonyms: SIN inhibitory phosphatase (SIP) complex; SIN inhibitory phosphatase complex; SIP complex; striatin interacting phosphatase and kinase complex
Parent terms: is a protein-containing complex
